TNK2 (Homo sapiens): relations recorded in MSigDB transcription factor motif sets

TNK2 has its expression controlled by ELK1; GATA1; GATA6; LMO2.